# clodronic acid

Organism: Homo sapiens
Source: DrugCentral

Targets (5):
- SLC25A6 (solute carrier family 25 member 6): enzyme
- SLC17A9 (solute carrier family 17 member 9): inhibitor; pIC50 7.81; transporter
- SLC25A4 (solute carrier family 25 member 4): transporter
- PTPN1 (protein tyrosine phosphatase non-receptor type 1): enzyme
- SLC25A5 (solute carrier family 25 member 5): enzyme
